ERMES complex
Nakaseomyces glabratus CBS 138, Gene Ontology annotations

A protein complex that links the endoplasmic reticulum with mitochondria and may have a role in promoting exchange of calcium and phospholipids between the two organelles.

Identifier: GO:0032865
Synonyms: ER-mitochondria encounter structure; Mdm10/Mdm12/Mmm1 complex; mitochore; MMM1 complex
Parent terms: is a outer mitochondrial membrane protein complex; is a endoplasmic reticulum protein-containing complex; part of mitochondria-associated endoplasmic reticulum membrane contact site
Aspect: cellular component
Evidence codes: IDA direct assay

Genes annotated directly (2):
- GEM1 (ERMES complex Ca(2+)-binding regulatory GTPase GEM1): part of, IDA PMID:36836353
- MDM34 (ERMES complex subunit MDM34): part of, IDA PMID:36836353
